Organism: Homo sapiens
Source: ChEA3 tissue library, breast
Content: genes co-expressed with the factor in samples of this tissue

Co-expressed genes (300):
TMEM108, NDUFB11P1, KLHL38, IZUMO1R, AC093166.2, LY6L, CTD-2555K7.3, MTND2P17, DUSP8P2, U51561.1, IMP3P1, POM121L10P, AC068831.12, RP11-20P5.2, RP11-345P4.11, OR7A18P, RP5-998G20.1, FGFR3P1, DPEP3, SHC1P1, ACNATP, RPSAP34, R3HDM4, AC114814.2, DMRTB1,
GAPDHP45, CICP7, C10orf62, IL17B, NPAP1P6, ACTL7B, KRT8P19, OR2P1P, PEAK3, RP4-562J12.1, OR51S1, KRT74, RPSAP66, ZNF555, MRPS21P2, PURA, AC138035.3, TMEM17, ADAMTSL1, NYX, CLRN2, SPMAP1, ECM1P2, OR10H1, AC002523.1,
IFNA10, MARK2P17, SLC4A9, GYG1P1, RP1-169K13.3, GNAT1, RP1-159M24.1, FGF6, TMEM229A, OR4A4P, UGT2A2, DMC1, UBBP3, CICP19, CAPZA3, OR4B1, DRD3, OR2L1P, AC097523.1, TAS1R2, PHOX2B, RP11-548K12.7, SLC25A36P1, BMS1P8, CH507-236L23.5,
IFNLR1, RP11-548K12.6, RP11-963H1.1, NUS1P3, AC104131.1, RPL34P29, OR4G4P, TAAR2, LA16C-60H5.7, RP11-570J4.2, AC062016.2, RUFY3, RP11-351O2.2, FATE1, SERPINA2, POU5F1P6, TCEAL2, SPATA31F2P, NTSR2, GGTA2P, BCAR1P2, RP11-420L9.2, RP11-338O1.3, CBFA2T2, AC111200.7,
GLUD1P3, RP11-358D17.1, LHFPL1, LGI3, RP11-417B4.3, KRTAP4-5, AC006130.4, DAGLB, KRT27, IGHVII-78-1, RP11-344N17.6, GAPDHP23, RP11-959I15.1, RP11-116B19.2, OR6J1, SMAD4, RP11-810H18.1, HMGB3P7, GLTPD2, ALG1L15P, RP11-6B19.3, POU3F2, AC006022.4, TNRC18P2, RP11-29B11.5,
RP13-672B3.5, OR1A1, TMEM235, KRTAP5-5, AF238378.7, SLAMF1, PLPP4, NR1H3, POM121L4P, KRTAP10-3, ASIC2, HIGD1AP14, OR4A42P, GAB1, GPR83, AC013399.3, KIR2DL2, HMGN1P2, CTDP1, PIANP, RP11-395C3.1, MPC1L, CST13P, ZAN, REG1B,
MAG, RP11-492D6.3, LCN9, GRAMD4P6, BPIFB4, OR2T27, MAGEA10, RPL5P32, AQP2, AC104308.2, DENND1C, RP11-424C20.2, CTC-295J13.3, SSTR4, RRP7A, RP11-457I16.4, SALL4P6, SERPINH1P1, MTCO1P52, RP11-521A24.1, DNAJB1P1, VRTN, TMEM97P1, PRSS36, RPSAP15,
RP11-1360M22.2, MRGPRX3, CDNF, RBM8B, IGKV2D-18, AC005722.4, TEX55, SERPINE4P, SFPQP1, RPL18AP16, ADAD1, R3HDML, TRIM24, ATOH7, KRTAP4-1, IL3, CCN6, LIPM, ZMYND15, CD2, DUSP8P1, GAPDHP21, GLT6D1, RP11-513D4.3, CSF2RB,
KCNT2, ATP4A, GLUD1P2, PGA5, AC010240.3, RP11-368P15.1, CACTIN, OR8G1, GOLGA2P4, MUC17, CTD-2200P10.1, OR2A7, RFKP2, CAPN14, LRRC14B, FKBP11, RP11-356C4.6, CRLF2, PDE4C, SIGLEC12, POU2F3, RP11-404G16.2, HNRNPA1P39, BNIP3P27, OR2L2,
OR7A1P, GAPDHP48, PTP4A1P3, OR2A5, NKX2-3, CLUHP3, NF1P12, RASGRP3, RP11-24M17.5, RIBC1, TTBK1, SNX18P9, ERICH4, RP11-267M23.6, AL022345.10, SSX6P, NCAN, EPC1, DLX5, IL36A, RP11-335G20.7, OR7E158P, AF196972.4, TOMM40L, TM4SF18,
HLA-J, AC005336.5, LGR5, DMRTA2, OR10H2, CCDC12, OPN4, ZNF415, MROH7-TTC4, CRYGN, RP13-93L13.2, MYLKP1, RP13-444K19.1, RP3-341D10.1, SH3BP5, DEFA5, SLC36A3, AC009518.2, IGLC6, KCNK12, NKX2-6, RP11-791G16.4, RP11-810K23.6, HSD3BP1, RP11-146E13.5,
RP11-409K20.7, CTD-2160D9.1, OR52B6, MTCO2P9, RP11-72I8.2, OR51H2P, FOXP3, VN1R17P, KLF2P1, LL22NC03-80A10.6, POM121L6P, KIR2DP1, HRH2, OR6C2, PRR13P3, FREM3, PHYHIPL, RPP25L, SFTPA1, TRIM49D2, ZFHX4, ZSCAN5B, RP11-439M15.1, BARHL1, RP11-1109M24.13

Transcription factor: DMRT3 (doublesex and mab-3 related transcription factor 3)
